Organism: Homo sapiens
Source: Harmonizome dataset GO Biological Process Annotations 2023
Set type: biological process
Association: gene-biological process associations from curated gene annotations
Measurement: association by literature curation

Genes (37):
TBL1Y MTA1 HDAC5 ELK4 HDAC4 BRMS1L MTA3 HDAC3 HDAC1 SIRT6 SIRT7 MIER2 CHD4 TBL1XR1 MSL3B TBL1X HDAC8 MTA2 MORF4L2 BRMS1 MORF4L1 GATAD2A RBBP4 SIRT2 MSL3
MIER1 HDAC6 RBBP7 HDAC11 SIRT4 SUDS3 GATAD2B MBD3 CHD3 MBD2 SIRT1 HDAC2

Gene list: histone deacetylation
The modification of histones by removal of acetyl groups. (Gene Ontology, GO_0016575)
Link: http://amigo.geneontology.org/amigo/term/GO_0016575
